Disease: developmental delay and seizures with or without movement abnormalities
Species: Rattus norvegicus
Database: Rat Genome Database disease ontology annotations
Description: A syndromic intellectual disability characterized by global developmental delay, variable intellectual disability, and early-onset seizures with a myoclonic component that has material basis in heterozygous mutation in the DHDDS gene on chromosome 1p36.
Identifier: DOID:0080473
Synonyms: DEDSM
Parent terms: is a autosomal dominant disease; is a syndromic intellectual disability; is a epilepsy
Evidence codes: ISO sequence orthology

Genes annotated directly (2):
- Dhdds (dehydrodolichyl diphosphate synthase subunit): ISO from OMIM; ISO from ClinVar PMID:21295282
- Dhtkd1 (dehydrogenase E1 and transketolase domain containing 1): ISO from ClinVar PMID:25741868
